Organism: Rattus norvegicus
Source: miEAA, miRWalk GO mature

microRNAs (1):
rno-miR-29b-3p

microRNA set: GO0001955 blood vessel maturation
